Disease: Hashimoto's encephalitis
Species: Homo sapiens
Database: DisGeNET, all sources
UMLS: C0393639
Class: Disease or Syndrome

Score 0.1 to 0.3 (1):
- LGI1 (leucine rich glioma inactivated 1)

Score below 0.1, mostly text-mined (46):
CSF2, LAMC2, CNTNAP2, ENO1, SMUG1, IGLON5, ALB, GFAP, IL6, MOG, HT, AKR1B1, AQP4, CALR, CD38, DPP6, DUSP4, S1PR1, GABBR1, GAD1, GAD2, GRIN1, HIF1A, IL6ST, IL17A,
MMP9, GNE, P2RX4, S100A6, S100A11, CCL20, TRIM21, TIMP1, TSHR, TRPV1, LRPPRC, USP16, ASF1A, DPYSL5, NCOA5, ARMC5, NLRP3, NEK7, RMDN2, CRTC2, MIR17HG
